# regulation of corticosterone secretion

Organism: Mus musculus
Source: Gene Ontology annotations
Aspect: biological process
Evidence codes: IMP mutant phenotype

Any process that modulates the frequency, rate or extent of corticosterone secretion.

Genes annotated directly (2):
- Crhr1 (corticotropin releasing hormone receptor 1): involved in, IMP PMID:9655498
- Pomc (pro-opiomelanocortin-alpha): acts upstream of or within, IMP PMID:21184805

Further genes annotated to more specific terms (5):
- Crh (corticotropin releasing hormone)
- Tspo (translocator protein)
- Tac1 (tachykinin 1)
- Nrg1 (neuregulin 1)
- Ecrg4 (ECRG4 augurin precursor)

Identifier: GO:2000852
Parent terms: is a regulation of glucocorticoid secretion
Regulates: regulates corticosterone secretion
Child terms with annotated genes: negative regulation of corticosterone secretion (2); positive regulation of corticosterone secretion (3)
